Transcription factor: NKX6-3 (NK6 homeobox 3)
Species: Homo sapiens
Database: ChEA3 tissue library, ovary
Content: genes co-expressed with the factor in samples of this tissue

Co-expressed genes (300):
SP9, SPNS2, ATP5PBP2, SCIN, FAM47B, OGFRL1, OTUB2, DNER, HAVCR1, DMRTA2, MSX2, KLHL13, SRGN, EREG, BICC1, NALF1, IGFBP7, NDUFB4P8, ADGRG6, BARX1, GALNT14, RPL7AP28, NPNT, ACO1, AC010970.2,
FAT1, RELN, POU3F2, CDKN1A, FIBCD1, HOXA10, SNX10, ACOT9, TFAP2B, GALNT11, VSTM2B, BMP6P1, OPN3, ADAM9, ADAM21, COL4A1, ITGB1, SMTNL2, PURG, C12orf75, FAS, LRATD2, POU3F3, IGLVV-58, HKDC1,
UBASH3B, SLC39A10, LANCL1, HSPA4L, PLCXD2, ACBD5, WSCD1, EIF4A2P2, NF2, SLC16A6, FXYD2, TGFA, CRIM1, AKR1B1, TMEM178B, CRYZ, LAMA1, SPNS3, GLRB, RP11-402G3.3, IDE, GAS2L3, SLC1A1, PAQR5, SEMA4F,
LL22NC03-30E12.13, RNF182, EML1, RIMBP3C, KCNIP1, FXYD6-FXYD2, NCOA4, PON2, MATCAP2, TMEM233, HOXA10-HOXA9, HOXA9, POGLUT2, NKX2-4, TNFRSF10B, NPPC, HDGFP1, NPM2, AP1S2, KIFBP, AK4P3, SLC16A4, CYTL1, MICU1, FAM199X,
IKBIP, P3H2, IFNWP19, SLC2A13, NQO1, F2R, ZNF816-ZNF321P, ITGAV, CXCL5, PEG10, GLS, WWC2, GGT4P, RPS15P9, FLRT3, PGAM1, RP11-427E4.1, RDH10, RPL23AP10, TLL2, IGLVIV-59, RAB9A, APAF1, MYOF, MRC2,
PCDH20, PDK4, SH2D5, PFKFB3, TMED5, SNX18P26, GPX7, SPRING1, MTRNR2L1, SFRP1, HSBP1, CNTNAP1, TUBB3, VEZT, EPAS1, GPRIN2, TLCD4, IQCJ-SCHIP1, SRP68P1, CD24, AK5, RHEBP3, DPY19L1, RAB32, GDF15,
APP, ZNF702P, USH1C, P4HA1, RP1-169K13.3, SERP2, PITX3, MEMO1P4, TM2D2, PPIAL4C, PVR, ENTPD7, SLC26A2, RHOB, RP11-343C2.7, EDIL3, CA5B, DDIT4, GINM1, HOXA11, CEMIP2, SLC4A7, LITAF, DPYSL2, GULP1,
PRKAA2, CDC50A, VCAN, ATOSB, DCPH1, HPS5, HMX2, REEP3, SPAG1, LAMB1, SEC23A, CARMIL1, TPM1, PI4K2A, MTMR6, BIVM, MTMR9, BFSP1, COPS4, DSE, TJP2, BNIP3, GDA, KLHL36, B4GAT1,
PNMA2, DNAJB14, KATNAL1, AC008427.2, HMSD, LGALS1, SPP1, F2RL2, SEMA3C, PLEKHA1, CLTRN, PRDX3, SDHDP6, LAMC1, RPS27L, NUDT19P5, AF146191.1, PRKAG2, CNN2P1, PAM, PTTG1IP, PDGFC, UBTD1, EVA1A, GCNT2P1,
BDNF, LAMA4, MDM2, SSC4D, DCP2, HOXA5, ULBP2, OPTN, BEGAIN, MINDY3, UBA6, PARD3, ALCAM, TNFRSF10D, ABCA3, GLUD1, RP11-111F5.2, JPT2, NTN4, RP11-205A8.3, ANKRD46, RAB18, STC1, PCYOX1, MYO1E,
POFUT4, MINPP1, RARRES2P4, LDHA, DOCK1, EIF2AK4, KIAA0319L, COL18A1, GABARAPL1, C1DP1, PPP2R1B, TTBK2, SLC48A1, QPCT, RPSAP24, TRNP1, RP11-413E6.11, BIRC2, HHAT, MYLK, BMPR1A, DNASE1L1, MCU, GCNT2, NEBL,
CEACAMP5, CASTOR1, TGIF1, ADAP2, PTPRJ, EPDR1, MICU3, TAF13, PADI3, RP11-520B13.8, SLC18A3, TMEM50A, MAN2A1, KITLG, CRYAB, MITF, NID2, GLRX3, NEK4P2, ACER2, DUSP3, TOMM20P1, RP5-903E17.2, RGS20, RGS5
